Set: YD38 UPPER AERODIGESTIVE TRACT
Species: Homo sapiens
Database: Enrichr library Cancer Cell Line Encyclopedia
Set type: genes highly expressed in a cancer cell line relative to other lines
Resource: https://portals.broadinstitute.org/ccle/home

Genes (71):
- ACSS2 (acyl-CoA synthetase short chain family member 2)
- ADAM8 (ADAM metallopeptidase domain 8)
- AHCY (adenosylhomocysteinase)
- ANKUB1 (ankyrin repeat and ubiquitin domain containing 1)
- ARTN (artemin)
- C20orf144 (chromosome 20 open reading frame 144)
- CEP250 (centrosomal protein 250)
- CFAP251 (cilia and flagella associated protein 251)
- CHRNG (cholinergic receptor nicotinic gamma subunit)
- CIMIP2B (ciliary microtubule inner protein 2B)
- COL17A1 (collagen type XVII alpha 1 chain)
- CPLANE2 (ciliogenesis and planar polarity effector complex subunit 2)
- CPNE1 (copine 1)
- CRYBG2 (crystallin beta-gamma domain containing 2)
- DLGAP4 (DLG associated protein 4)
- DSN1 (DSN1 component of MIS12 kinetochore complex)
- DYNLRB1 (dynein light chain roadblock-type 1)
- EDEM2 (ER degradation enhancing alpha-mannosidase like protein 2)
- EIF6 (eukaryotic translation initiation factor 6)
- FPGS (folylpolyglutamate synthase)
- GABRP (gamma-aminobutyric acid type A receptor subunit pi)
- GPR21 (G protein-coupled receptor 21)
- GSS (glutathione synthetase)
- HAPLN2 (hyaluronan and proteoglycan link protein 2)
- HES2 (hes family bHLH transcription factor 2)
- IL1A (interleukin 1 alpha)
- IL1B (interleukin 1 beta)
- IL20RB (interleukin 20 receptor subunit beta)
- IL24 (interleukin 24)
- INSRR (insulin receptor related receptor)
- IQGAP3 (IQ motif containing GTPase activating protein 3)
- ITCH (itchy E3 ubiquitin protein ligase)
- JADE2 (jade family PHD finger 2)
- KRT14 (keratin 14)
- KRTAP2-4 (keratin associated protein 2-4)
- LMAN1L (lectin, mannose binding 1 like)
- LOC100506102
- LOC100506267
- LOC100506757
- LOC100507299
- LOC283688
- LPAR3 (lysophosphatidic acid receptor 3)
- LSMEM2 (leucine rich single-pass membrane protein 2)
- MIR205 (microRNA 205)
- MIR646HG (MIR646 host gene)
- NCOA6 (nuclear receptor coactivator 6)
- NFS1 (NFS1 cysteine desulfurase)
- NLRP1 (NLR family pyrin domain containing 1)
- OFCC1 (orofacial cleft 1 candidate 1 (pseudogene))
- OR1J4 (olfactory receptor family 1 subfamily J member 4)
- OSBP2 (oxysterol binding protein 2)
- PADI3 (peptidyl arginine deiminase 3)
- PHF20 (PHD finger protein 20)
- PIGU (phosphatidylinositol glycan anchor biosynthesis class U)
- PPFIA1 (PPFI scaffold protein A1)
- PTGS1 (prostaglandin-endoperoxide synthase 1)
- PWWP3B (PWWP domain containing 3B)
- RASGRF1 (Ras protein specific guanine nucleotide releasing factor 1)
- RBM39 (RNA binding motif protein 39)
- RBPJL (recombination signal binding protein for immunoglobulin kappa J region like)
- RNASE7 (ribonuclease A family member 7)
- SH2D5 (SH2 domain containing 5)
- SOX15 (SRY-box transcription factor 15)
- SPRR2A (small proline rich protein 2A)
- TDRD5 (tudor domain containing 5)
- TEAD3 (TEA domain transcription factor 3)
- TNFSF18 (TNF superfamily member 18)
- TP63 (tumor protein p63)
- TRPC4AP (transient receptor potential cation channel subfamily C member 4 associated protein)
- WNT7A (Wnt family member 7A)
- XDH (xanthine dehydrogenase)
